MP_RENAL_FIBROSIS
Mus musculus, MSigDB 2026.2.Mm, Mammalian Phenotype Ontology

formation of fibrous tissue in the kidney as a result of repair or a reactive process

Exact source: MP:0003985

Members (81):
- Aga (aspartylglucosaminidase)
- Agt (angiotensinogen)
- Agtr1a (angiotensin II receptor, type 1a)
- Agtr2 (angiotensin II receptor, type 2)
- Aprt (adenine phosphoribosyl transferase)
- Aqp2 (aquaporin 2)
- Cd151 (CD151 antigen)
- Cd1d1 (CD1d1 antigen)
- Clu (clusterin)
- Col4a3 (collagen, type IV, alpha 3)
- Col4a4 (collagen, type IV, alpha 4)
- Col4a5 (collagen, type IV, alpha 5)
- Crb3 (crumbs family member 3)
- Crim1 (cysteine rich transmembrane BMP regulator 1)
- Dact3 (dishevelled-binding antagonist of beta-catenin 3)
- Dcn (decorin)
- Entpd1 (ectonucleoside triphosphate diphosphohydrolase 1)
- Ermp1 (endoplasmic reticulum metallopeptidase 1)
- Fan1 (FANCD2/FANCI-associated nuclease 1)
- Fbln7 (fibulin 7)
- Fgl2 (fibrinogen-like protein 2)
- Fryl (FRY like transcription coactivator)
- Gdnf (glial cell line derived neurotrophic factor)
- Glis2 (GLIS family zinc finger 2)
- Grhpr (glyoxylate reductase/hydroxypyruvate reductase)
- Hgsnat (heparan-alpha-glucosaminide N-acetyltransferase)
- Hras (Hras proto-oncogene, GTPase)
- Hspa5 (heat shock protein family A (Hsp70) member 5)
- Kcnn4 (potassium intermediate/small conductance calcium-activated channel, subfamily N, member 4)
- Kcp (kielin/chordin-like protein)
- Kctd1 (potassium channel tetramerisation domain containing 1)
- Kl (klotho)
- Lama5 (laminin, alpha 5)
- Lat (linker for activation of T cells)
- Lbr (lamin B receptor)
- Lep (leptin)
- Lepr (leptin receptor)
- Lgmn (legumain)
- Lin7c (lin-7 homolog C, crumbs cell polarity complex component)
- Magi2 (membrane associated guanylate kinase, WW and PDZ domain containing 2)
- Man2a1 (mannosidase 2, alpha 1)
- Man2c1 (mannosidase, alpha, class 2C, member 1)
- Mas1 (MAS1 proto-oncogene, G protein-coupled receptor)
- Mir204 (microRNA 204)
- Mitf (melanogenesis associated transcription factor)
- Mocos (molybdenum cofactor sulfurase)
- Mpv17 (MpV17 mitochondrial inner membrane protein)
- Mtss1 (MTSS I-BAR domain containing 1)
- Myo1e (myosin IE)
- Nos3 (nitric oxide synthase 3, endothelial cell)
- Nphp1 (nephronophthisis 1 (juvenile) homolog (human))
- Nphp3 (nephronophthisis 3 (adolescent))
- Nphs1 (nephrosis 1, nephrin)
- Orm2 (orosomucoid 2)
- Pdss2 (prenyl (solanesyl) diphosphate synthase, subunit 2)
- Pfkfb2 (6-phosphofructo-2-kinase/fructose-2,6-biphosphatase 2)
- Pkd1 (polycystin 1, transient receptor potential channel interacting)
- Pkhd1 (polycystic kidney and hepatic disease 1)
- Ptgis (prostaglandin I2 (prostacyclin) synthase)
- Ptgs2 (prostaglandin-endoperoxide synthase 2)
- Rasal1 (RAS protein activator like 1 (GAP1 like))
- Rbm7 (RNA binding motif protein 7)
- Ren1 (renin 1 structural)
- Rrm2b (ribonucleotide reductase M2 B (TP53 inducible))
- Rtn3 (reticulon 3)
- Sclt1 (sodium channel and clathrin linker 1)
- Sdccag8 (serologically defined colon cancer antigen 8)
- Slc2a9 (solute carrier family 2 (facilitated glucose transporter), member 9)
- Smad3 (SMAD family member 3)
- Sprr2f (small proline-rich protein 2F)
- Tmem218 (transmembrane protein 218)
- Tnfrsf13b (tumor necrosis factor receptor superfamily, member 13b)
- Trpv5 (transient receptor potential cation channel, subfamily V, member 5)
- Umod (uromodulin)
- Uox (urate oxidase)
- Upk1a (uroplakin 1A)
- Vav2 (vav guanine nucleotide exchange factor 2)
- Vav3 (vav guanine nucleotide exchange factor 3)
- Wt1 (WT1 transcription factor)
- Wwtr1 (WW domain containing transcription regulator 1)
- Xdh (xanthine dehydrogenase)
